GO term: positive regulation of translational initiation by iron
Species: Rattus norvegicus
Database: Gene Ontology annotations
Description: Any process involving iron that activates or increases the rate of translational initiation.
Identifier: GO:0045994
Synonyms: up regulation of translational initiation by iron; up-regulation of translational initiation by iron; upregulation of translational initiation by iron
Parent terms: is a regulation of translational initiation by iron; is a positive regulation of translational initiation
Aspect: biological process
Evidence codes: ISO sequence orthology

Genes annotated directly (2):
- Rxra (retinoid X receptor alpha): acts upstream of or within, ISO
- Tnf (tumor necrosis factor): acts upstream of or within, ISO
